Bacterial 16S ribosomal RNA (Bact 16S rRNA)
Therapeutic Target Database, successful target

Synonyms: RrnS; Plastid 16S rRNA; 16S rRNA

Drugs by highest clinical status
Approved: Framycetin (binder)
Phase 2: Oxazolidinones (inhibitor)
Phase 1: Apramycin (inhibitor)
Investigative: Ribostamycin (inhibitor); Neamine (inhibitor); Butirosin B (inhibitor); Aminodeoxykanamycin (inhibitor); G418 (inhibitor); Hygromycin B (inhibitor)
